# ZFP92 (ZFP92 zinc finger protein)

Organism: Homo sapiens
Source: ChEA3 tissue library, adipose
Content: genes co-expressed with the factor in samples of this tissue

Co-expressed genes (300):
SMIM10L2A, RP11-506K19.1, NUP210P3, CAPN3, RP11-403P17.5, RP11-551L14.8, FAM238A, VPS11, BP-2171C21.2, SPDYE18, RNASE7, PRSS51, RP11-248C1.3, AC016582.2, FAM187B2P, CTD-2104P17.1, RP11-119J18.1, ACSM4, GUCY2C, MS4A15, SSUH2, CYP4F25P, RP11-392E22.5, RP11-402G3.5, RP11-369J21.13,
RP11-574E24.3, AC007875.2, RP11-213G2.1, CD99P1, SIGLEC22P, RP11-303G3.6, TRIM31, AGAP13P, RP11-508N22.9, AC129778.2, CFAP47, CLCA4, CYP4F60P, HCG22, RP11-84A14.6, OR8T1P, RP11-392E22.9, XXBAC-BPG181B23.6, BRINP3, CR848007.2, AC073464.7, RP11-382B18.5, CEACAM20, PARP4P3, UGT2B17,
FAM3D, ALPI, PFN1P4, FAM25A, SPINK7, PPP1R2P1, AC009120.3, AC144568.4, ZNF705A, AC068279.3, C3orf85, CTD-2313N18.7, CYP4A26P, CPLX3, CTD-2285G11.1, RP13-210D15.4, RP11-403I13.9, RP11-295P9.13, CTC-295J13.3, GLUD1P6, AGAP10P, GRM5, LGALS9DP, SLC39A12, RP11-586K12.13,
CEP164P1, KRTAP5-2, ACSM5P1, RP11-343C2.7, RP11-403I13.4, PGBD4P3, RP11-848G14.2, RP11-885B4.2, LRRC7, MRPL35P3, ANTXRLP1, AF011889.5, CALML3, PTMAP4, ZNF550, IFITM4P, LILRA4, CTD-2207L17.1, DEFB109B, DPPA2P4, RPS21P4, RP11-672F9.1, SERTM2, HSFY2, CLVS2,
TRGV1, KIAA0040, GLUD1P2, CYP4A27P, RP11-433C9.3, NBPF5P, MGAM2, CHRM1, ARSLP1, ZNF705EP, GPR79P, INHCAP, DEFB109A, RP11-193F5.4, AC004381.8, ACMSD, AC007272.3, CTD-2666L21.1, RP11-77K12.5, ZCCHC12, ANKRD62P1, SI, PCBP2, RP11-123K3.4, RP3-465N24.5,
AP005242.1, OR52H2P, RP11-404P21.9, RP1-37E16.12, RP11-407P15.1, UBE2L2, RP11-15B24.3, CIMIP6, AF001550.9, DEFB109D, RP11-157L3.6, ENPP7P1, APOA4, OR6F1, RP11-23J9.7, ENPP7P3, RP11-402G3.3, RFPL1, MRPL42P4, ZNF839, CCDC196, PFN1P3, TRGV3, HNRNPA1P7, RP11-1221G12.2,
AC000095.12, RP11-474N8.9, XX-FW81066F1.2, RP5-937E21.8, UPK1A, RP11-182J1.14, CDH9, ANOS2P, KCNK4, CTXN2, TDH, EVX1, RPL7P42, CTXND1, LY6D, OR3A3, NOS2, FSTL5, DASS-23B5.1, RP3-391O22.3, RP11-6B6.3, RPS10P14, RP11-553K23.2, CTB-167G5.6, ENPP7P4,
RFPL2, DUXAP8, RP11-454P7.3, RP11-613H2.1, CA7, ERLEC1P1, TRIM26BP, RP11-741G21.1, TMEM265, SAPCD1, GCSHP3, RP11-330M2.4, RP11-113C12.4, PTP4A1P6, PPP1R2, NUS1P2, RP11-343C2.9, RAB40AL, LINC00674, RP11-605P22.1, RP13-210D15.9, FAM25BP, TMEM238L, HMGN2P27, AC005779.2,
SERPINA15P, LCT, SPTLC1P1, RP11-1223D19.2, RP4-614O4.11, COX7BP2, YTHDF3, GLYCAM1, KRT18P12, NDP, ANKRD18CP, LDC1P, ZBTB45P1, AC025263.3, SCAMP1, PIK3R6, RP11-322E11.6, RP11-119D9.4, MBL3P, ZP3RP, CTD-2547E10.6, KCNJ4, RP11-106M3.2, DDN, RP11-23J9.6,
CCDC175, PDE4DIPP4, CATSPERZ, BMS1P7, MIPEPP3, PFN1P6, RAB28P5, RP11-795F19.5, DEFB131A, ENPP7P2, PPIEL, RP11-17M15.2, GIMD1, TPTE2P5, HMGN2P38, SULT1A3, UBE2Q2P6, KCNQ2, RP4-533D7.3, SMIM2, RP13-33H18.1, CSPG4P5, UGT2B7, AC055876.1, CKS1BP7,
RP11-157F24.1, RP11-763B22.3, LA16C-60H5.7, CH17-270A2.2, AC007228.8, KCNJ10, GOLGA8M, RP11-204M4.2, RP11-401E9.3, RNY4P13, RP11-141C7.2, EEF1DP2, OR2A4, RP11-64D22.5, ALPP, DEFA6, RPL23AP1, LMAN1L, AKR1C8, GLUD1P3, RNASE3, RP11-262H14.11, BMS1P17, SLC17A6, RSU1P2,
STRIP1, CTNNA2, CALCB, TRGV4, FAM91A3P, GFOD3P, PPP1R2P2, RPL23AP51, TRGV2, RP11-697N18.3, HMGB3P20, RP11-403F21.4, RP11-353N4.5, MT1DP, GPR61, BMS1P3, RPL23AP34, RP11-1223D19.1, UBXN8, SHISA6, ULK4P2, OR2A1, RP11-815J4.6, SRP54-AS1, OR2A42
